# DG(20:5(5Z,8Z,11Z,14Z,17Z)/22:4(7Z,10Z,13Z,16Z)/0:0)

Organism: Homo sapiens
Source: Harmonizome dataset HMDB Metabolites of Enzymes
Set type: metabolite
Association: protein-metabolite associations by manual literature curation
Measurement: association by literature curation

Genes (120):
AGK, AKAP13, ARAF, ARHGAP29, ARHGAP45, ARHGEF2, ARHGEF28, AWAT1, AWAT2, BRAF, CDC42BPA, CDC42BPB, CDC42BPG, CDIPT, CDS1, CDS2, CEL, CHN1, CHN2, CHPT1, CIT, DAGLA, DAGLB, DEF8, DGAT1,
DGAT2, DGAT2L6, DGKA, DGKB, DGKD, DGKE, DGKG, DGKH, DGKI, DGKK, DGKQ, DGKZ, GAL3ST1, GMIP, KSR1, KSR2, LIPC, LIPE, LIPF, LIPG, LPL, MOGAT1, MOGAT2, MOGAT3, MYO9A,
MYO9B, PCYT1A, PDZD8, PGS1, PITPNM1, PLCB1, PLCB2, PLCB3, PLCB4, PLCD1, PLCD3, PLCD4, PLCE1, PLCG1, PLCG2, PLCH1, PLCH2, PLCZ1, PLEKHM1, PLEKHM1P1, PLEKHM3, PLPP1, PLPP2, PLPP3, PNLIP,
PNLIPRP1, PNLIPRP2, PNLIPRP3, PNPLA2, PNPLA3, PNPLA4, PRKCA, PRKCB, PRKCD, PRKCE, PRKCG, PRKCH, PRKCI, PRKCQ, PRKCZ, PRKD1, PRKD2, PRKD3, RACGAP1, RAF1, RAPGEF2, RASGRP1, RASGRP2, RASGRP3, RASGRP4,
RASSF1, RASSF5, ROCK1, ROCK2, SGMS1, SGMS2, SNTG1, STAC, STAC2, STAC3, TNS2, TRPC3, TRPC6, TRPC7, UNC13A, UNC13B, UNC13C, VAV1, VAV2, VAV3

Link: http://www.hmdb.ca/metabolites/HMDB07582
